hsa-miR-1295a
Homo sapiens, DIANA-TarBase v9

Targets supported by Chimeric fragments (1):
RFX1

Targets supported by HITS-CLIP (4):
- ATMIN (ATM interactor)
- ELAVL1 (ELAV like RNA binding protein 1)
- ATN1 (atrophin 1)
- GREM1 (gremlin 1, DAN family BMP antagonist)

Targets supported by PAR-CLIP (49):
- ACLY (ATP citrate lyase)
- AKAP11 (A-kinase anchoring protein 11)
- CBLN3 (cerebellin 3 precursor)
- CCNG2 (cyclin G2)
- CDK13 (cyclin dependent kinase 13)
- CEP63 (centrosomal protein 63)
- CPEB2 (cytoplasmic polyadenylation element binding protein 2)
- CSE1L (chromosome segregation 1 like)
- DECR1 (2,4-dienoyl-CoA reductase 1)
- EAF1 (ELL associated factor 1)
- ELF1 (E74 like ETS transcription factor 1)
- EMC2 (ER membrane protein complex subunit 2)
- G3BP2 (G3BP stress granule assembly factor 2)
- GLO1 (glyoxalase I)
- H2BC3 (H2B clustered histone 3)
- HACE1 (HECT domain and ankyrin repeat containing E3 ubiquitin protein ligase 1)
- IER5 (immediate early response 5)
- ITCH (itchy E3 ubiquitin protein ligase)
- IVNS1ABP (influenza virus NS1A binding protein)
- KIFBP (kinesin family binding protein)
- LMNB2 (lamin B2)
- MARCHF8 (membrane associated ring-CH-type finger 8)
- NDUFA10 (NADH:ubiquinone oxidoreductase subunit A10)
- OXR1 (oxidation resistance 1)
- PARP16 (poly(ADP-ribose) polymerase family member 16)
- PHC3 (polyhomeotic homolog 3)
- PPP2CA (protein phosphatase 2 catalytic subunit alpha)
- PROSER3 (proline and serine rich 3)
- RAB11FIP2 (RAB11 family interacting protein 2)
- RACGAP1 (Rac GTPase activating protein 1)
- RPL15 (ribosomal protein L15)
- SGPP1 (sphingosine-1-phosphate phosphatase 1)
- SLC61A1 (solute carrier family 61 member 1)
- SMURF2 (SMAD specific E3 ubiquitin protein ligase 2)
- SNAP23 (synaptosome associated protein 23)
- SOWAHC (sosondowah ankyrin repeat domain family member C)
- SRSF7 (serine and arginine rich splicing factor 7)
- SYNDIG1L (synapse differentiation inducing 1 like)
- TMBIM6 (transmembrane BAX inhibitor motif containing 6)
- TRIB1 (tribbles pseudokinase 1)
- USP28 (ubiquitin specific peptidase 28)
- VAMP3 (vesicle associated membrane protein 3)
- VLDLR (very low density lipoprotein receptor)
- VPS37C (VPS37C subunit of ESCRT-I)
- WDR26 (WD repeat domain 26)
- WDR76 (WD repeat domain 76)
- YRDC (yrdC N6-threonylcarbamoyltransferase domain containing)
- ZFHX3 (zinc finger homeobox 3)
- ZNF664 (zinc finger protein 664)
